# white adipose tissue

Organism: Homo sapiens
Source: Harmonizome dataset TISSUES Curated Tissue Protein Expression Evidence Scores
Set type: tissue
Association: protein-tissue associations by integrating evidence from manual literature curation
Measurement: association by literature curation

The adipose tissue comprising the bulk of the body fat. (BRENDA Tissue and Enzyme Source Ontology, BTO_0001456)

Genes (33):
- ACAA2 (acetyl-CoA acyltransferase 2)
- ACACA (acetyl-CoA carboxylase alpha)
- ACAT1 (acetyl-CoA acetyltransferase 1)
- ACP1 (acid phosphatase 1)
- ALDH2 (aldehyde dehydrogenase 2 family member)
- ANXA5 (annexin A5)
- ANXA6 (annexin A6)
- AOC3 (amine oxidase copper containing 3)
- ASB14 (ankyrin repeat and SOCS box containing 14)
- ATP5F1B (ATP synthase F1 subunit beta)
- C6orf89 (chromosome 6 open reading frame 89)
- CAV1 (caveolin 1)
- CD36 (CD36 molecule (CD36 blood group))
- CS (citrate synthase)
- DGAT2 (diacylglycerol O-acyltransferase 2)
- EHD2 (EH domain containing 2)
- ERAP1 (endoplasmic reticulum aminopeptidase 1)
- GNAI1 (G protein subunit alpha i1)
- GNAS (GNAS complex locus)
- HADHB (hydroxyacyl-CoA dehydrogenase trifunctional multienzyme complex subunit beta)
- HSPD1 (heat shock protein family D (Hsp60) member 1)
- ME1 (malic enzyme 1)
- MRAP (melanocortin 2 receptor accessory protein)
- PARVA (parvin alpha)
- PLIN1 (perilipin 1)
- PNPLA8 (patatin like domain 8, phospholipase A2)
- RRAS (RAS related)
- RSU1 (Ras suppressor protein 1)
- SDHA (succinate dehydrogenase complex flavoprotein subunit A)
- SH3GLB2 (SH3 domain containing GRB2 like, endophilin B2)
- THAP1 (THAP domain containing 1)
- TPRA1 (transmembrane protein adipocyte associated 1)
- UQCRC1 (ubiquinol-cytochrome c reductase core protein 1)
